CCT8
Homo sapiens, Enrichr library BioPlex 2017

Set type: proteins that physically interact with the named protein or belong to its complex
Resource: http://bioplex.hms.harvard.edu/

Genes (10):
- ACTBL2 (actin beta like 2)
- ACTR3B (actin related protein 3B)
- BUB3 (BUB3 mitotic checkpoint protein)
- CCT3 (chaperonin containing TCP1 subunit 3)
- FBXW4 (F-box and WD repeat domain containing 4)
- KDM4B (lysine demethylase 4B)
- KLHDC8A (kelch domain containing 8A)
- KLHL33 (kelch like family member 33)
- PEX7 (peroxisomal biogenesis factor 7)
- POC1A (POC1 centriolar protein A)
